Structure: adult abdominal small ventral posterior medial Mip neuron
Species: Drosophila melanogaster
Database: Alliance of Genome Resources curated wild-type expression
Description: Myoinhibitory peptide (Mip)-expressing neuron of the adult that has a relatively small soma located in a ventral and medial position in the posterior abdominal neuromere (Jang et al., 2017). There are one or two of these cells per hemisphere (Jang et al., 2017).
Identifier: FBbt:00047855
Synonyms: s-vPM neuron
Parent terms: is a abdominal neuron; is a adult myoinhibitory peptide neuron; is a adult VNC neuron

Genes expressed here (1):
- Mip (Myoinhibiting peptide precursor): (adult stage, in situ reporter) PMID:29158481
